negative regulation of glycolytic process
Homo sapiens, Gene Ontology annotations

Any process that stops, prevents, or reduces the frequency, rate or extent of glycolysis.

Identifier: GO:0045820
Synonyms: down regulation of glycolysis; down-regulation of glycolysis; downregulation of glycolysis
Parent terms: is a regulation of glycolytic process; is a negative regulation of purine nucleotide catabolic process; is a negative regulation of carbohydrate metabolic process; is a negative regulation of ATP metabolic process
Regulates: negatively regulates glycolytic process
Child terms with annotated genes: negative regulation of glycolytic process through fructose-6-phosphate (3)
Aspect: biological process
Evidence codes: IBA biological aspect of ancestor; IDA direct assay; IEA electronic annotation; IMP mutant phenotype; ISS sequence or structural similarity; NAS non-traceable author statement

Genes annotated directly (15):
- SIRT6 (sirtuin 6): involved in, IDA PMID:26456828; IEA
- PRKACA (protein kinase cAMP-activated catalytic subunit alpha): involved in, IEA
- NUPR1 (nuclear protein 1, transcriptional regulator): involved in, IMP PMID:30451898
- TRIM63 (tripartite motif containing 63): involved in, IMP PMID:34244144
- NCOR1 (nuclear receptor corepressor 1): involved in, IMP PMID:19955185
- ACTN3 (actinin alpha 3): involved in, ISS (happens during transition between fast and slow fiber); IEA
- FBP1 (fructose-bisphosphatase 1): involved in, IDA PMID:19881551; IMP PMID:25043030
- PFKFB1 (6-phosphofructo-2-kinase/fructose-2,6-biphosphatase 1): involved in, IEA
- CBFA2T3 (CBFA2/RUNX1 partner transcriptional co-repressor 3): involved in, IDA PMID:23840896
- STING1 (stimulator of interferon response cGAMP interactor 1): involved in, NAS PMID:40861013
- PPARA (peroxisome proliferator activated receptor alpha): involved in, IDA PMID:19955185
- GIT1 (GIT ArfGAP 1): involved in, ISS
- HDAC4 (histone deacetylase 4): involved in, ISS
- TIGAR (TP53 induced glycolysis regulatory phosphatase): involved in, IBA
- FLCN (folliculin): involved in, IDA PMID:34381247

Complexes and other annotated entities (1):
- STING complex: involved in, NAS PMID:40861013

Further genes annotated to more specific terms (1):
- PPP2CA (protein phosphatase 2 catalytic subunit alpha)
